hyaline fibromatosis syndrome
Homo sapiens, DISEASES (Jensen lab), knowledge channel; confidence from 1 to 5

A connective tissue disease characterized by abnormal growth of hyalinized fibrous tissue especially around the subcutaneous regions on the scalp, ears, neck, face, hands, and feet, gingival hypertrophy, joint contractures, and osteolytic bone lesions that has material basis in homozygous or compound heterozygous mutation in the ANTXR2 gene on chromosome 4q21.21.

Identifier: DOID:0111669
Synonyms: ANTXR2-RELATED CONDITION; Fibromatosis Hyalinica Multiplex Juvenilis; Fibromatosis Juvenile Hyaline; HFS; hyaline fibromatosis syndromes; infantile systemic hyalinoses
Parent terms: is a autosomal recessive disease; is a connective tissue disease; is a Genetic Skin Diseases

Genes annotated directly (1):
- ANTXR2 (ANTXR cell adhesion molecule 2): confidence 5, MedlinePlus
